Lymphoma (part 1 of 2)
Homo sapiens, Harmonizome dataset DISEASES Text-mining Gene-Disease Association Evidence Scores 2025

A malignant (clonal) proliferation of B- lymphocytes or T- lymphocytes which involves the lymph nodes, bone marrow and/or extranodal sites. This category includes Non-Hodgkin lymphomas and Hodgkin lymphomas.. A cancer that affects lymphocytes that reside in the lymphatic system and in blood-forming organs.|A general term for various neoplastic diseases of the lymphoid tissue.|Any of a group of malignant tumors of lymphoid tissue that differ from HODGKIN DISEASE, being more heterogeneous with respect to malignant cell lineage, clinical course, prognosis, and therapy. The only common feature among these tumors is the absence of giant REED-STERNBERG CELLS, a characteristic of Hodgkin's disease. (Experimental Factor Ontology, EFO_0000574)

Set type: disease
Association: gene-disease associations from automated text-mining of biomedical literature
Measurement: association by text-mining

Genes (6198):
BCL2, CD19, LOC102723407, TNFRSF8, BCL6, CD5, MYC, CD4, TP53, CD8A, BAX, MME, BTK, BCL2L1, CASP3, AKT1, IL2, CD79A, CD22, PIK3CD, CCND1, PAX5, PIK3CA, CD38, PIK3CG,
CD274, PTPRC, IFNG, PIK3CB, CD34, MCL1, IL6, STAT3, MTOR, ALK, TNF, NCAM1, CD7, ABL1, BCR, ANXA5, CD28, CTLA4, BCL2L11, SDC1, IL10, CYCS, CD79B, NOTCH1, CD2,
EGFR, PTEN, TGFB1, CASP9, EZH2, ERBB2, IRF4, GAPDH, HDAC9, ACTB, CDKN2A, SPN, CSF3, B2M, TNFRSF9, PDCD1, CR2, ZAP70, IL1B, CD40, NFKB1, ATM, DNTT, NPM1, IL4,
CXCR4, CASP8, ALB, KIT, GZMB, CD33, FCGR3A, MYD88, CTNNB1, JAK2, FLT3, CSF2, FUT4, IFNA1, MALT1, JUN, FOXP3, MDM2, IL15, PRF1, PARP1, CARD11, CD247, RUNX1, TCL1A,
IKZF1, PXDN, PXDNL, BIRC5, KRAS, PIK3C3, CD27, BRAF, HIF1A, CD40LG, FCGR3B, SRC, SYK, TCL1B, STAT5B, PMAIP1, CD52, ASPG, FASLG, CD80, CD44, TET2, CXCL12, ETV6, XIAP,
PRDM1, CDK4, IL7, H3C12, H3-3B, HAVCR2, CD86, H3-5, H3-4, H3C13, BCL10, PDCD1LG2, IL3RA, DNMT3A, TIA1, CXCL8, CD68, BIRC3, STAT5A, AICDA, LMO2, KLRK1, BCL2L2, TNFSF13B, LAG3,
CDKN1A, LCK, MAPK3, JAK1, KMT2A, TAL1, NFKBIA, EP300, ESR1, HDAC1, CD1D, FAS, STAT1, MMP9, BECN1, EGF, APAF1, CDH1, ICOS, JAK3, ITGAM, IL1A, CCR7, CREBBP, IL3,
CXCL13, CRP, MYOM2, IL17A, HSP90AA1, HSP90AB1, DNMT1, ITGAX, CXCR5, NRAS, CD47, CDK2, BMI1, CCL2, REL, CDK6, COMMD3-BMI1, TNFRSF4, CD1C, CD276, CEL, ICAM1, BRCA1, CD1B, IFNA2,
IL7R, BRD4, TCF3, CD1E, IGLL5, CD1A, KMT2D, TLR4, SELL, CD69, CD99, FBXW7, MYB, BCL2A1, CEP70, CFLAR, GSK3B, HBZ, CCND3, FOXO1, B3GAT1, PCNA, TNFAIP3, TNFRSF17, SIRT1,
FN1, IDH2, CCNL2, ANPEP, GATA3, MYCN, PTGS2, MPO, CD70, CCND2, SPI1, IDH1, IL13, PBX1, IL2RA, TNFRSF10B, IDO1, CDK1, LYN, FOXO3, RELA, TLR9, CXCL10, STAT6, E2F1,
HLA-A, CDKN1B, CCK, IFNA17, IL18, CHEK1, FOXP1, NOTCH2, SOX11, DIABLO, CD99L2, CREB1, TNFRSF1A, CCL5, IFNA13, RPS6KB1, GPT, TLX1, IFNA4, IFNA10, IFNA14, RAG2, IFNA21, PLCG2, IFNA7,
IFNA16, IFNA6, IFNA8, IFNA5, RHOA, BBC3, PTPN11, IFNB1, XPO1, MMP2, TIGIT, TBX21, CCR5, CD58, SOCS1, HSPA4, DICER1, TFRC, INS, AFF1, NFE2L2, EBF1, MLLT3, BID, FGF2,
EIF2AK3, RAG1, TERT, HDAC6, ABCB1, CD163, IL5, HMOX1, WT1, TNFSF10, ITGAE, FADD, PRKDC, IGF1R, HDAC3, TCHP, FOS, PECAM1, CHEK2, SIRPA, IGF1, PDLIM7, BAK1, IKBKB, HDAC2,
MAP2K1, CXCR3, RELB, MET, RTL10, ITK, KDR, CCL3, CCNB1, CD200, CEACAM5, CRBN, SNAI1, CXCL9, VAV1, TLR7, BCL3, CRLF2, XBP1, NFKB2, CCNA2, CSF1R, TRAF6, SOX2, KAT2B,
CDKN2B, TNFRSF13C, EIF4E, BIRC2, MUC1, RARA, TLX3, ZEB1, ATR, BAD, MAPK8, CDK9, CD37, NCR1, CASP7, H2BC21, CD24, CHUK, IKZF3, CCL4, LEF1, TNFRSF14, PDGFRB, LAMP1, DDIT3,
CSF1, HSPA5, KLRC1, PROM1, VCAM1, IL2RG, SUZ12, ATG5, DROSHA, TNFRSF10A, ATP12A, TRAF3, ATP4A, MEF2B, ERVW-1, FCGR1A, PSMB9, EPCAM, CEBPA, POU5F1, BRCA2, TNFSF9, MSLN, KLRD1, FLT3LG,
SLC2A1, KITLG, CCL17, SLAMF1, NCR3, PLK1, CALR, CDH2, AR, BCL11B, RBPJ, TLR3, EIF4EBP1, CCL22, H2AX, CCNA1, PPARG, ASXL1, DUSP22, PDGFRA, CASP1, DNMT3B, POU2AF1, HRAS, EWSR1,
NTRK1, PRMT5, FCGR2B, ARG1, HRK, SMARCA4, PGR, CDC42, NF1, MAF, ABCG2, CD81, FCGR2A, PSMA7, KAT2A, BLNK, ARID1A, NANOG, SH2D1A, ITGA4, KDM1A, CTCF, TLR2, AGO2, EML4,
HOXA9, HGF, CD226, IRAK1, SYP, DNAH8, FYN, LYL1, PDCD4, CADM1, CTAG1B, TNFRSF13B, FGFR1, CIITA, H2AC18, H2AC20, GPX3, GPX2, FOLH1, TIAM1, IRF8, PLCG1, BTLA, PKM, ERN1,
GPX7, EPO, TYK2, GRB2, RUNX2, GPX6, GPX8, BNIP3, CCR2, GPX5, IDO2, SMAD3, LDHA, HMGB1, IRF1, LMO1, MGMT, NT5E, HDAC4, ENTPD1, KLF4, ULK1, BIK, SLAMF7, PIM2,
BRD2, P2RY8, KDM6A, UCHL1, NUP214, TXN, ANXA8, CDKN3, MLLT10, ENO2, IKBKG, ERV3-1, SMAD4, SETD2, XRCC6, KEAP1, CCL19, IL22, ETS1, THY1, JAG1, IL9, NSD2, IRF3, STUB1,
BMF, ERVFRD-1, DDX53, MDM4, ATF6, AURKA, CYLD, MAPK1, SKP2, MS4A1, TK2, HPRT1, ATG7, CBL, GNA13, NOTCH3, NLRP3, IL6R, SRSF2, SMAD2, EIF2AK2, SQSTM1, HDAC8, CXCL1, BCL2L10,
DAPK1, HDAC11, GATA2, CLEC12A, SNAI2, AFP, MLH1, RIPK1, GATA1, MICB, CD74, DOT1L, AURKB, PRKCB, LGALS9, CYP3A4, DTX1, ACE, EGR1, STK11, S100A8, SOCS3, EOMES, PHF6, CD9,
TP53BP1, KRT7, BCL11A, NCR2, MAP1LC3B, HLA-B, CISH, PMEL, MLLT1, SPIB, H4C6, DHFR, BACH2, ITGB2, CTRL, FGF7, RAD51, U2AF1, KLK3, KRT20, TNFRSF18, TOP2A, RET, KMT2C, PLEK,
CXCR2, YY1, CDK7, CGAS, PLEK2, HLA-E, PPARGC1A, ID3, FOXM1, RUNX3, H4C7, SHH, MAP1A, TNFSF11, TCF7, NCOR2, TRADD, HLA-G, ADA, ITGAL, SDHC, TET1, INPP5D, HNF4A, CCR6,
ITGB1, CCL21, TRAF1, PTK2, ATF4, SCARB1, TBL1XR1, MSH2, FLT1, MMUT, CCRL2, HK2, NFATC1, CD48, GCSAM, RB1, CD83, SPP1, CD59, IL2RB, JAG2, CASP2, GADD45A, XPO5, SMARCB1,
SLCO6A1, FGF4, PRKACB, CDC25A, RAD50, ZEB2, TNFSF4, MSH6, HLA-C, BDNF, CXCL11, EIF2S1, LGALS3, IRAK4, CCL20, TGFBR2, DUSP1, XRCC5, PRKACA, MRC1, ERBB3, ZNF384, TWIST1, MAP3K5, ABCC1,
F3, NFKBIE, BRD3, DDX3X, GLI1, DUSP5, IRF7, PRKACG, GZMA, AXL, ROS1, TP63, EVPL, DGCR8, FGF3, WEE1, USP7, TSC2, CR1, NR3C1, PIK3R1, BATF, BCL9, FGF10, FGFR3,
NCOR1, LOC102723996, NUP98, FGF5, FGF9, TNFSF8, IGF2, PVR, FGF16, CD36, FGF20, THBS1, PTHLH, FGF18, DHFR2, FGF8, NQO1, MYCL, HMGA2, CCNE1, IL21R, FGF17, FGF6, THPO, INSR,
LGALS9C, FGF22, CALM3, CD63, KIR2DL1, LGALS9B, WNT5A, STAT4, MEIS1, KIR3DL2, RAF1, GPX4, RHOH, SCARB2, DPP4, LOX, CD244, ACKR2, EPAS1, ATG12, KLRC2, SP1, LTA, GLB1, EHMT2,
TIMP1, KDM6B, RPTOR, NUCLEOLIN, KLF2, GFI1, PRTN3, ARG2, NKX2-1, MATK, HDAC10, EIF4A1, KAT5, TOX, AKT2, BOK, COLEC10, SGK1, TRIM21, RABIF, CD3E, GLIS2, PIWIL1, SOD2, SELE,
CALML5, GLS, NGF, CALML3, IL15RA, PIWIL4, IL4R, BCL7A, TLR8, NUTM1, SKP1, CALML6, EIF4A2, XRCC4, CALML4, SUV39H1, CUL1, TYMS, IL11, HSPB3, MX1, DLL4, MAGEA3, ZUP1, KRT5,
CDC25C, CCR4, CEBPB, AHR, SIRT2, IL1R1, TTR, CYBB, ICOSLG, CTSB, TCF4, IL21, POTEF, CASP10, STAT2, PHGDH, RUNX1T1, JUND, EPHA2, AOC3, CA9, BTRC, YAP1, ROR1, KLRG1,
TOP2B, CD55, WDR18, RASGRP1, BRDT, GPT2, ADAM17, CTSS, CDH17, MAML1, TBK1, GLS2, ERBB4, PPM1D, RICTOR, ATRX, C3, LCP2, CD160, MEF2D, MYOG, NOTCH4, SIRT3, ATF3, DCK,
CAV1, PMS2, RPS6KA1, HLA-DRB1, SERPINA9, CENPV, H1-0, DLL1, NFATC2, LMNB1, PTPN6, MYOD1, ENDOG, NR4A1, BTG2, IL13RA2, ITIH4, ZRSR2, TYR, CCN2, VDAC1, IKZF2, TET3, CCR1, HCST,
ULBP1, MYH14, EPOR, RPS6KB2, SOX4, TBP, FCER1G, TMC6, F2, HSPB1, E2F3, ADAM10, CDKN2C, PIM3, CXCR1, PRKCA, ELAVL1, PTCH1, RIPK3, PTCRA, AXIN1, CD46, RPS6, VWF, PPARA,
CDA, MMP3, VEGFC, FOLR1, APP, MMP1, RHEB, TGFA, RAD1, DUX4, BATF3, NEDD8, CD3D, DKK1, IL33, LILRB1, PIM1, ATG3, PREB, NOG, NECTIN2, EIF4G1, AKT3, WNT3A, FCGRT,
CASP6, TJP1, CD209, NRP1, MLKL, FGF13, GPC3, PPIG, FCER2, CHGA, HCK, ENG, ACP5, MAPK14, GSR, ALDH1A1, VPREB1, GNLY, TNFRSF1B, KAT6A, SELP, SST, IFNAR1, CD207, PLAU,
TBL1X, EED, ITPR1, MAP1S, FASN, SHC1, ID2, PRMT1, MAP1B, DNM1L, TGFBR1, CXCL2, ANXA1, CYP19A1, HSPB2, GSTP1, CCNT1, HSPA8, TOP1, H1-4, IRS1, MITF, KIR3DL1, ZBTB16, CSNK1A1,
APOE, LEP, ITGB3, NES, SLC16A3, IRF5, TG, NGFR, SPEN, S1PR1, CCR8, RASSF1, TEK, ESR2, KLHL6, MAML3, PTPN1, ASNS, SSB, ATIC, NCR3LG1, GFAP, SOX9, ULBP2, MAML2,
SLC1A5, RASA1, NOS3, CUL3, POMC, LIG4, MAP3K7, MEF2C, AGT, CDX2, HEY1, WAS, SMAD7, YBX1, NFE2, PDPN, MECOM, CDC20, FOLR2, EMB, CSF3R, PINK1, TXNIP, TAL2, BLK,
IFNGR1, PRAME, BNIP3L, LIN28A, SAMHD1, FOXO4, CD96, SF3B1, RPL5, MAFB, MKI67, SIRT6, FKBP1A, FGFR2, SLAMF6, SLC7A11, IL10RA, PTH, ITPR3, KLRB1, TGFB2, RBM15, E2F2, SERPINE1, IGLL1,
DLL3, SMARCA2, WNT1, CX3CR1, NOX4, PAX8, VCL, SRSF1, HSP90B1, MTAP, ZMYM2, SLC16A4, RBX1, CDK5, AFDN, SOX10, MMP7, JCHAIN, HMGCR, EEF2, IFIH1, XRCC1, HP, SDHB, CDKN1C,
CXCL5, TSLP, NOS2, APOBEC3G, CD3G, LTBR, TK1, HTRA2, RNF2, HNMT, BSG, ATG14, TRAF2, DDIT4, PI3, FLT4, TERF1, TLR5, SH2B3, CCR3, TIMP3, S1PR2, BANF1, EZH1, RAC2,
APEX1, TYROBP, FSCN1, VIM, SUMO1, RING1, SALL4, KRT19, SPHK1, PTPN2, MMP14, UVRAG, UBE2N, FCRL4, CCL11, ARNT, MAPK7, KIR2DL3, CTBP1, PSCA, NOD2, ERCC1, SATB1, NUMBL, ROCK1,
DDB1, IKBKE, SLC2A3, MAVS, LIN28B, RAD21, STMN1, SPDL1, MMP13, TP53INP1, FURIN, PDK1, ANGPT2, NAMPT, CNTN2, CKM, TLR1, ADORA2A, VSIR, USP9X, SOD1, VTCN1, RPS6KA3, ATG13, ITGA2B,
JARID2, MPL, CCNE2, CKB, CLEC7A, SSX2, ENO1, LY75-CD302, SOS1, ARL2BP, HNRNPK, SREBF1, CKMT1B, FIP1L1, MDC1, ABL2, CDH5, TUG1, TPM3, LY75, TNFRSF25, METTL3, PLG, CLTC, FOSL1,
MYH11, CKMT2, CDT1, TOR1A, NPPB, RB1CC1, TIGAR, EGR2, ANGPT1, LTF, KDM4C, HNRNPA1, FCRL5, G6PD, CCR9, CD72, WRN, TP73, GPRC5D, LGALS4, MAP1LC3A, WDR5, NUMB, MIF, SLC3A2,
FBXO11, ARID5B, PRL, RAC1, CLU, IL17F, GABARAPL1, CKS1B, MCF2, BMP4, PAX3, PGK1, CANX, UNC13D, MAP3K14, STIL, LIF, CBFB, ACE2, TIMP2, AKT1S1, MAP2K4, BAG6, SUCO, GYPA,
PML, SELPLG, ACKR4, MAPK9, GABARAPL2, NFKBIZ, CLEC4C, TFAM, PALB2, CSK, ELANE, BMP2K, EXO1, SETDB1, CARM1, HNRNPC, ITPKB, IL31, RBBP4, OCLN, PCSK5, MFN2, RBBP8, GUSB, AIM2,
KLHL7, RCOR1, IRF2, CX3CL1, H6PD, BMX, GSK3A, FOXA1, ID1, HCLS1, TSG101, GSDMD, EEF1A1, CXCR6, PXN, LGR5, CARD9, SETD1A, STAG2, LMNA, RNF31, LTB, TMPRSS2, ATG16L1, DAXX,
CUL4A, GLI2, MAGT1, CYP1A1, TGM2, AXIN2, NTRK3, SERPINA1, TRAF5, PTK7, CFL1, NT5C2, FAT1, CTTN, CDR2, CDK8, HOXA10, PSMB8, EDN1, NTRK2, IRF9, TFEB, NFKBIB, KDM2B, CCR10,
ELL, ULBP3, DOCK8, RRM2, COL1A1, PIK3R4, KRT8, UBE2I, NHEJ1, UNG, PRKCD, HSPA1B, TAB2, RPL11, ACKR3, CASP4, BUB1, TXNRD1, TNFRSF11B, IGFBP3, ODC1, HLA-DQA1, CDC6, ATP7A, LY9,
LAIR1, RBM8A, RPS6KA2, FANCD2, CDKN2D, ANO1, OSM, NSD1, EIF2AK4, IZUMO1R, TRRAP, AMBRA1, PPARD, RPL22, SMO, MTDH, EIF4B, GATA4, BUB1B, ISG15, HLA-DQB1, MAP3K1, CXCL16, NEDD4, PTGDR,
SLC7A5, PIK3R2, STXBP2, MMP11, TCF12, PNMA2, PTK2B, RBL2, ALPP, EZR, TWSG1, CSPG4, ACLY, SERPINH1, SIRT7, MPPE1, UHRF1, DFFB, KDM5A, NME1, CEACAM1, KLF5, APC, ITGA5, MOG,
PTGER4, MAG, PSMB5, COPS5, MAGEA1, CCL18, TYRO3, WWOX, FUS, TRIM28, HUWE1, NCOA3, SRY, CTSD, CALB2, BAG1, EFS, ADIPOQ, CRKL, DIS3, MSN, DEPTOR, RANBP2, POU2F2, SLC2A4,
ITGA2, RAB27A, THBD, USP14, BST2, DAPK2, CHD4, AMBP, PRKN, EEF1A2, RCC1, MMP10, IL32, BIN1, LILRB2, MUC16, BMP2, CSNK2A2, CCL7, AMH, POLE, KDM5B, COX4I1, ARID1B, TXK,
GDNF, LDB1, CEBPE, UBE2S, RPS15, PDPK1, SMC3, POLI, TRAT1, FOLR3, PCSK9, NF2, SIN3A, HNRNPA2B1, KDM4A, SMAD5, PNP, FHIT, BIRC7, SIGLEC1, GAST, ILK, HOXA7, CD82, DNAJB1,
SRRT, BAG3, SESN2, SUMO2, RHOB, ARID2, PRKCQ, ITGA6, FEN1, RORC, SHMT2, CBFA2T3, S100A4, RORA, RHOC, TPMT, HLA-DRA, HNF1A, BCLAF1, MSR1, COL18A1, NEK2, AREG, MCM7, PTS,
ETS2, SRF, LRP5, CD84, LATS2, XDH, CFL2, MAX, WIF1, VHL, RAD52, SPHK2, LRBA, RARB, REN, PRDM2, TACSTD2, BCOR, DVL1, PPIF, ICAM3, TTN, DDX41, ID4, SERPING1,
PHYH, GNAQ, GCLC, SOCS2, CEACAM8, ZBTB7A, DKC1, CTCFL, XCL1, MLST8, AIF1, MEN1, PRDX1, ADAR, SAA1, MAPK11, CD200R1, GFI1B, IL1RN, MT1E, SHMT1, DHODH, ANXA2, GJA1, LCN2,
GZMM, LAT, LATS1, CHKA, DAPK3, SETMAR, MED12, SRSF3, SP140, TENT5C, CTPS1, TYRP1, CCL1, NOD1, DUSP2, LMNB2, RBBP7, SFRP1, YWHAZ, ARAF, WDR77, MAPK12, HBEGF, SIGLEC7, RNF8,
ARRB2, ABCA1, PARP9, GCG, FGR, UBE3A, CD180, ETV1, CRK, IL24, STX11, NCOA2, SIRT4, E2F4, MFN1, CPT1A, GADD45B, ALCAM, MYBL1, GSTM1, IL16, CDC25B, PFKFB3, AMPH, PGF,
H1-2, NBN, HDAC7, SMURF2, OGG1, CLDN1, UCHL5, SIRT5, ZNF436, CCL8, BCL6B, SETD7, POSTN, MECP2, SAA2, PFKM, PTTG1, CYP2C19, ZNF44, SETBP1, ZNF569, CUL4B, EPHA7, ZNF629, PEG10,
TRIM24, ZNF763, SLC16A1, UBA1, ROCK2, ZFP36L1, SNCA, CBX7, BRD9, AGO1, MAPK13, DDX5, OAT, TDG, ITCH, ZNF501, GOLPH3, H2BC5, ARRB1, SPARC, MAP3K8, IRAK2, CYP1B1, MYBL2, GAS6,
CTRB1, PDGFB, TIRAP, CCNT2, MSH3, PBK, CYP1A2, HIC1, IGF2BP3, MERTK, U2AF2, DUSP6, IGF2BP1, MAGEA4, FH, CUX1, IFNAR2, EFNA5, LRP6, CTRB2, PBRM1, KCNA3, MTHFR, TLR6, LSM2,
KRT18, PSAT1, TNFRSF21, PGM1, PTPRK, TLE1, STIM1, RAB5A, CYP2E1, HES1, PEBP1, ACHE, ALKBH5, MBP, RECK, BCL2L13, SUPT5H, YTHDF2, ANK1, HES5, DNMT3L, HLA-DMA, MCM4, DEK, SESN1,
BGLAP, WTAP, FTO, GZMK, KMT5A, VAV2, P2RX7, ABCC2, ALOX5, DUOX1, SUFU, LAMP2, PTBP1, TTC4, CDK12, RECQL4, HOXA5, CD8B, XPR1, CCNG1, VTN, CLDN7, FGF1, MS4A2, HNRNPD,
PER2, BACE1, RNH1, MAP2K3, GNRH1, NELFCD, H2BC4, BCORL1, ELN, KRT14, IL6ST, ITGB7, HMMR, CARD10, LPL, HSPA9, KIR2DL4, SLC29A1, TXN2, AGER, TNFRSF10D, AGFG1, EIF5B, MADCAM1, MSI2,
ATG10, FOSL2, L1CAM, TPM4, PPP1R15A, TAC1, TNFSF12, IMPDH2, NECTIN4, CD6, PDGFA, HOXD13, NR0B2, PHLPP1, EGLN1, GPR183, H2AZ1, RC3H1, NUPR1, S100A9, DEFB1, LRP1, TGFB3, ITGAV, LDLR,
MAP2K7, IL12RB1, PICALM, PF4, POT1, SOS2, PPIA, MCAM, XPA, CD300C, RRAGC, FBL, METTL14, FGFR4, PLAUR, PIDD1, SDHA, ATG4B, DPYSL5, PCGF2, NKX3-1, SMARCA5, GDF15, PDE4A, FANCA,
IFI16, MAPT, CIB1, PDIA3, RDX, VEGFD, RIPK2, FTH1, CALD1, NOX1, ADCY10, SPOP, FOSB, BARD1, POLR2A, SIGLEC10, NAALADL1, CSNK1E, HEXIM1, KIF5B, ERCC2, ZFP36, FLI1, ZC3H12A, CCL25,
MYH9, SFRP2, TOMM20, PSIP1, IL17RA, SIGLEC12, PSMD5, SFN, MCU, PARP14, FCRLA, PIK3R3, UBE2K, CDC37, AVP, KNG1, PTPRJ, KDM4B, LDB2, SLC19A1, TAX1BP1, PAK4, HSPD1, CLEC10A, UGT1A6,
LRP1B, CEACAM6, CYP2B6, RNASEH2A, CXCL3, NSD3, RBFOX3, DHX9, USP22, OLIG2, FOXC1, RARS1, RNF168, PIAS3, APOA1, CTBP2, RTN4R, IFITM1, CREM, TPO, BTN3A1, MAP2K2, IFIT1, CTSG, KLF1,
HAMP, PCSK7, PTPN22, FIS1, TNFRSF10C, SEC31A, NKG7, IGF2R, HLA-DQA2, FUNDC1, PIK3R5, UBR5, NR4A3, NKRF, PTPRD, IFNGR2, MNDA, TMBIM6, SP7, C4A, TNNI3, KDM3A, APOBEC3B, TRPV1, SSTR2,
NCOA4, KLF6, DRAM1, CYP2C9, IL10RB, TOP1MT, KAT6B, CYP2D6, HNRNPDL, WNT3, TH, CCL27, GRP, CUL2, PRKCZ, PABPC1, HDAC5, DUSP12, H2BC15, TANK, MAPKAP1, CTSL, GLUL, CASP8AP2, DNM2,
HIPK2, MAPRE2, PARP2, GSDME, TINF2, KLRF1, ATF5, TSPO, MUC4, TRIB3, ROBO1, TAB1, PTN, SMARCC1, CTSK, ANG, RAD17, TPM1, UCP2, KCNN3, RRM1, PSMB10, ATF2, HTT, CDC7,
H2BC12, HPGDS, CLSPN, DUOX2, DHX58, PAK1, TNKS, PTPN13, OLR1, NECTIN1, H2BC1, APOB, TLN1, LILRB4, PPBP, SERPINB5, MAPKAPK2, AHCY, SSX1, CRY2, PAX7, POLD1, EPHA1, IGFBP2, SERPINB9,
ATG101, TOX2, TRIM33, IFIT3, USP1, RXRA, ADRB2, NRF1, RACK1, RGS1, NRARP, TOM1, CAMKK2, USE1, TCF7L2, RPS14, CCN1, RAD9A, TNKS2, DFFA, MB, CLEC9A, MST1R, CENPF, RHD,
RNF4, CHMP2A, PNMA3, NCOA1, HAVCR1, CCNH, LPP, ICAM2, ALPI, CAMKMT, NLRC4, CHAC1, HHEX, GAB2, PLK2, PLK4, STK4, DDR1, LTK, DLG4, TNFSF18, S100B, GSN, SHARPIN, IHH,
NLRP1, KAT7, UGT1A4, DUSP8, CENPE, CAMK4, NR4A2, UGT1A1, NAPSA, PELI1, IRS2, VAV3, TRDMT1, XCR1, KDM5C, CRYZ, APOBEC1, MYCBP2, IL23R, BIRC6, MUTYH, TMIGD2, RAD23B, GATA6, UGT1A10,
PYCARD, AIFM2, DNER, AKAP17A, DUSP4, ERG, SH3GLB1, ASCL1, H2BC9, TNFSF15, ABCC5, SIAH1, GCLM, ENPP2, PTPRO, SLC7A1, CCNB2, NFIB, GNAS, NFATC3, MLF1, PBX3, SMURF1, UGT1A8, BCAR1,
PCLO, PRDM16, REV3L, CYBA, CUL5, NR1I2, ING1, KLHL14, CEBPD, DYRK1A, H2BC11, ULK2, IL13RA1, MXD1, ETV4, DEFB4A, AIRE, UGT1A7, CNOT3, H2BC3, TLR10, CSF2RA, SLC5A5, PRMT6, SFPQ,
MTR, PRKD1, OAS1, ASS1, NFIL3, BCL9L, ACSL4, LGALS1, PCGF1, BHLHE40, NRG1, APOBEC3A, DVL2, PLAT, SMYD3, CD93, CRY1, VDAC2, H2BW2, TUBB, IL18R1, MTA1, FGL1, H2BC18, H2BC13,
NBR1, RALA, ALDH7A1, NKX2-2, MCM3, H2BC17, CCNC, TWIST2, MARK2, BAP1, RPA2, FZD9, EPHB2, TRIM13, YTHDF1, PWWP3A, ESRRA, LYVE1, DSG3, RARG, PAX2, NDRG1, TPBG, YTHDC1, H2BC14,
CAMLG, MXI1, PIAS1, IL4I1, ITGB4, RAD51C, REV1, PRMT7, NPPA, PRDX2, VEGFB, CAMP, TDO2, VCP, BMP7, RPLP0, SETD1B, RNASEL, SP3, PAX6, KCNH2, MMP12, CLEC2D, TLN2, CLEC4G,
BCAT1, SLC44A4, TNIP1, TNFSF14, H2BW1, FLNA, HNRNPH1, CREB3, ALOX15, PPP2CA, STING1, NONO, CFTR, SREBF2, ARHGEF1, UBE2C, NAIP, SIGLEC15, PHB2, SMPD1, MTHFD2, TP53BP2, PPP1R12C, NCK1, PHLPP2,
MLANA, ATRIP, TAF1, IBTK, TAPBP, ZBTB7B, AEBP2, CBX3, PHC3, ZFP36L2, ORAI1, CLTA, TOPBP1, USP5, IL12RB2, TIMD4, ITGA1, HOXD10, POLB, CYP27A1, BLMH, SPRY2, ILF3, KIF11, MDFIC,
ABCC4, ALPL, ALKBH1, NLRC5, PIKFYVE, PTK6, TNNT2, OGA, OPTN, SMYD2, GZMH, CHIA, DKK2, UBE2V1, MEF2A, HES4, PTTG2, CLDN18, CIP2A, ERO1A, ALPG, SUV39H2, HNRNPL, PSEN1, DKK3,
LIMK1, MKNK1, MSI1, RPS6KA5, IRF2BP2, EGLN2, ACR, SSBP2, CAMK2G, PAPOLG, SCIN, DCLRE1C, DDX17, MDK, ZMYM3, ESS2, SMG1, MAP4K1, LY96, SMC1A, CDC45, DDR2, CRADD, SCD, FCAR,
C1S, TACC3, USP28, ERCC3, FZD7, MTHFD1, PCBP1, PTGS1, NCF1, AKR1C3, LIFR, USP2, C5AR1, HLA-DPA1, AGTR1, DLK1, RPSA, H1-5, CD53, CHD1, MUC2, RAB11A, RO60, CD177, UBC,
IGF2BP2, GLI3, IL1R2, ZPR1, GOT2, HEY2, LIG1, HOXB4, FABP4, C4B, CALCOCO2, FRZB, C1R, WASL, SOCS5, INPP4B, CDH13, SET, P3H3, KDM2A, GABARAP, MRTFA, MARCKS, GYPC, RUBCN,
BCL2L12, CA2, RBM5, HSH2D, RNASE1, SMARCA1, RBCK1, RYR2, KHDRBS1, CBX8, GNA11, RSPO1, DSG1, ASH2L, STN1, TNRC6A, ACAN, CD300A, CNTNAP2, TNFRSF12A, PRKG1, RRAS2, ACACA, MAP3K2, PRODH,
MAOA, COL1A2, MICA, TFE3, CHI3L1, OGT, MUS81, PMS1, NISCH, RAET1E, CCNG2, ING4, DOCK2, CBX5, EHMT1, FDPS, LYST, CENPA, PSME3, DLEU7, XRCC3, GRAP2, TNFSF13, ARID3A, ZBTB17,
CLOCK, RAD18, CORO1A, MCM6, MBL2, ALDOA, ELOB, LYZ, H1-3, SP100, EFNB2, TUBB3, RYBP, TNFRSF6B, MNT, EGR3, REST, PLS3, SLC28A3, TIPARP, TARBP2, CYP27B1, IFI30, LGI1, NKTR,
CLEC6A, DOCK1, CS, TYMP, HSPA1A, DNAJB7, JDP2, TGFBR3, DDB2, TPX2, PRKD2, IGFBP7, PIK3C2A, EGLN3, GRM1, HBB, PPARGC1B, RALGDS, MRPS7, VCAN, FOXN1, DCN, ADGRE2, RPS19, LIG3,
MAOB, BECN2, FOXG1, MX2, SOX1, VMP1, FOXO6, ABCC3, LGMN, GPC1, BUB3, USP18, ACO1, ABCA3, RPL13A, TSC22D3, IL31RA, FZD3, TTK, PAPOLA, TRIM5, UPF1, IL34, LEPR, TAB3,
DCT, P4HB, ARF6, MAD2L2, CRH, F8, RBM39, KLHDC8B, SDCBP, IFNL1, CNOT1, ORM1, NFKBID, POLM, PPP1CA, CLEC4E, CDC50A, MRE11, JMJD6, FER, SH2D1B, BCL2L14, NR1H4, CLDN5, S1PR3,
NFYA, EPHA4, PIP4K2A, SEPTIN9, PSMD14, IRAK3, TXNDC9, RBBP5, PSG5, GNA12, UBE2M, SEMA4D, PFKP, MVD, NFAT5, FBXO4, E2F6, METAP2, UBE2D1, ASCL2, NUMA1, CD151, CTNND1, PRDM14, RUVBL1,
CBS, MAT2A, YES1, SEPTIN4, CYP3A5, HHLA2, MCM5, SOCS6, TPI1, EBF4, MAGEC2, WNT4, KMT2E, MVP, FBXO10, STEAP1, HLA-DPB1, MBD4, PARK7, S1PR5, FAM107B, HPSE, ACO2, ZBTB33, SENP1,
PTGES, IQGAP1, NFIA, FUBP1, ERF, NEDD9, ETV5, PDLIM2, PAPOLB, GSDMA, BTN2A1, FUT8, PRKAA1, PATZ1, ZNF521, HLA-F, USP11, PLK3, DTX3L, TBCE, IL26, PIAS4, GTPBP4, MFF, RND3,
SLIT3, MC1R, SERPINC1, GAD2, PAEP, SLC9A1, SCRIB, NPAS2, SERPINA3, CDH11, GTF2B, SMPD2, MFGE8, KPNA2, GPNMB, SAE1, POLL, CCL26, TFG, BCL7C, PCBP2, RCHY1, IFIT2, TNFRSF11A, NXF1,
ST13, CDK3, LAP3, BMP6, SQLE, ANGPTL4, RRAS, CCDC6, TRAF4, PPL, SDC4, SLC16A7, WIPI1, CXCL14, POU2F1, FKBP5, DNA2, DDX6, SLIT2, NCF2, HNF1B, GNAI2, YTHDF3, H3-3A, BRD7,
NEDD4L, MAP2K6, ENPEP, PDK2, PDE5A, KMT2B, NDC80, RANGAP1, WNT5B, EPS15, BTN1A1, COL3A1, F11R, SSX2B, ADGRG6, LRPAP1, ASH1L, HMGA1, A2M, SMPD3, ARHGDIA, RNF20, SLC35A2, PDK4, SMAD6,
CTAG2, SIGLEC6, PROX1, MACROH2A1, UBTF, WNT7A, SLC29A2, HCFC1, FANCC, PARP15, ATG4C, SRGN, CDC34, RETNLB, PAWR, HIF3A, NEUROD1, WNT16, GP6, UBE2D3, HSF1, ACKR1, TERF2, CDK13, PKP1,
TXNRD2, BLM, GTF2I, TFDP1, HMGN1, TGFBI, WNT11, EPHA3, ENTPD2, LSP1, ABCB5, CBX4, DKK4, CDC27, TSHR, CHD7, BCHE, NCF4, SLFN11, ITGA3, TRIM25, IL5RA, KDM1B, PLA2R1, GPI,
FOXA2, PYCR1, USP15, MMP8, PPP2R2A, GRK2, MUC5AC, BPTF, MTA3, IL22RA1, HELLS, THBS2, MELK, RECQL, FCMR, RAPGEF3, CBX2, ADAMTS13, NR3C2, EIF4A3, FYB1, LOC112694756, HNRNPU, EBF3, TFAP2A,
PRAM1, XAF1, PIGR, SLC2A2, USP13, DHDH, CDH3, CCL24, NUDT15, TNK2, WNT10B, MAD2L1, FZD1, MAP4K4, KAT8, FABP5, GHRL, PRMT3, PRDX3, CYP17A1, ESCO2, PCSK1, TFAP4, MN1, SIX1,
SOCS7, CST3, FMOD, HDGF, ITPR2, ACTL6A, HUS1, PSPH, EREG, MAU2, NAB2, E2F5, PPP1R13L, ERCC5, ARHGEF7, GLUD1, OAS2, BAZ2A, RPS27A, FOXC2, G3BP1, NEIL1, CCL13, GNG8, PGD,
BIVM-ERCC5, PDGFC, IL9R, CHD3, CDK19, ZCCHC7, ARHGAP1, IL17RB, EEA1, DGKZ, SOX6, PANX1, HOXA11, DST, UBE2D2, FKBP8, PROCR, FBXO32, FAF1, USF1, EEF2K, GBP1, ZNF217, DCAF15, SATB2,
CARMIL2, KMT5B, IREB2, BMPR2, PHF19, ORM2, GLRX, VPREB3, ACTA1, WNT2, FTL, INSM1, EBF2, DPP6, UIMC1, SYNE1, ESCO1, RHO, SLCO1B1, HECA, PAG1, SMUG1, INPPL1, HLX, VIP,
FAP, CAPN2, NR1D1, MAGED4B, IGFBP1, GPER1, P4HA1, NFE2L1, FOXD3, USP44, WIPF1, ELOC, NTF3, GAP43, APOBEC3F, GART, NEK6, GGH, PFKFB2, OSMR, SOX17, BRIP1, RAN, GP1BA, MAGEC1,
PGAM5, IL1RAP, PADI4, BCL7B, TREM2, ATG2B, ZC3HAV1, RASGRP3, OTUB1, TIAM2, MAZ, GRB7, PDE4B, PIK3IP1, F2R, RRM2B, MAGED4, EFNA3, FANCM, LDHC, SEMA3A, VIRMA, PRKD3, CSF2RB, ZHX2,
LMO3, TREM1, TUBB2A, YIPF1, IL19, CHFR, EP400, NUCB1, FCRL3, DIAPH1, GOLGA4, VASP, SDHAF2, GSPT1, ACSS2, GADD45G, RTEL1, FPGS, CP, RAD51B, LRIG1, TNFAIP8, EML1, UBA2, MAP2,
DRD2, ABCG1, LGALS7, AHI1, KRT1, MRPL58, RAD51D, EIF3A, RASSF5, SRSF6, CNTF, TRPM7, CCNK, ANK3, NCSTN, ESPL1, NKX2-5, LGALS7B, MYOCD, C3AR1, HK1, DSP, GRM5, SLC40A1, ISL1,
PTPRZ1, FLG2, DGKA, ANK2, CA4, RNF43, PFN1, ARHGEF12, PPP3R1, DPP10, FKBP4, HOXB13, RNF11, C1QA, XRCC2, FANCI, TMSB4X, RFX5, PAF1, PLEKHF1, RASSF6, RUVBL2, SIGLEC9, PPIB, FDFT1,
CYP24A1, DENR, ATG4D, MUSK, ACSS1, ALYREF, CARD14, COX8A, EFNB1, FHL2, GLYATL1, MXD4, TSC1, DNASE1, EDEM1, CASP5, RAB4A-AS1, ALDH2, STEAP3, RPS3, WNT6, IFITM3, PIR, SFRP4, CBX1,
IL23A, MZF1, APCS, STAR, BAALC, MIA2, CLDN4, WWP1, TEAD1, ST6GAL1, NPAT, TRIB2, HAS2, PGAM1, DPYD, PTPRB, LPCAT3, RYK, FZD8, ARHGDIB, FBP1, RHOG, UBD, TNFAIP6, SIK1,
YWHAE, FRS2, LOXL2, UBE2A, BMPR1A, CHP1, TPCN1, BANK1, MSC, ADM, PVRIG, IL27RA, CAPN1, ASXL2, BBOX1, NIPBL, TICAM1, S100A7, DOK2, ARHGEF2, IPO7, TARDBP, PRPS2, DDX21, PDIA6,
E2F7, PPP2R1A, UGT2B17, PSMD4, ZC3H12D, NRIP1, KCNN4, PIK3C2B, FAT4, PRKCE, NOS1, SMARCC2, NOP2, ATL2, RBM38, IER3, NUAK1, ZMAT3, DLC1, IGBP1, EFNA2, FLG, MBD2, SUMO4, NTHL1,
CLEC1B, FMR1, EIF4G2, ALDH18A1, LONP1, DYRK2, F7, RRAGA, PIP, S100A12, FOXP2, NAPRT, PPP2R5A, NUBP2, TRPA1, ABCE1, EPHB4, API5, CDK14, SCO2, MS4A4A, AGTR2, NLK, PRLR, RBMX,
RHOQ, BTN3A2, CMA1, ELL2, OTUD7B, PREX1, FZD6, FES, RPS3A, SGK3, RYR1, LRP2, SPRED1, LRRK2, COMT, HAX1, F9, TEC, GAS1, MTSS1, PHOX2B, GSTA1, FZD5, RAPGEF4, G6PC3,
ALOX12, ING3, IFNL3, PTPN12, DERL2, MAP2K5, PON1, WNT10A, S100A10, IFNE, PRPS1, EIF6, CCNB3, ADK, PIK3AP1, SSX4, PFKFB4, YTHDC2, RCAN1, SEC61A1, SMAD9, TFAP2C, PAICS, MLLT11, OPRM1,
MC3R, RPA1, INCENP, PERP, ADRM1, WASF2, LY6E, RETN, MEFV, KCNJ11, HSPE1, NME2, MBNL1, PAK2, TUBA1B, ATP2C1, TIE1, CXCL6, SSX4B, XRN1, MAGEA12, SDHD, SOX5, USP8, OPA1,
ACVR1, STAB1, NDUFA13, RNF7, SRPK1, BTNL2, DMD, ATMIN, CTSC, DAZAP1, DDX56, DAB2IP, SIGLEC8, RCSD1, COL4A1, ADGRB1, TECR, SPTAN1, ANP32A, NPY, ZBTB32, TKTL1, PRMT8, SEC62, MYH6,
GNE, AURKC, G6PC2, P4HA2, SMN1, CALCR, DLX5, IGFBP5, RAP1B, PTX3, ADGRE5, ELF4, NHP2, ZIC4, RFX7, RFX1, TP53AIP1, CCNF, MSX1, PC, IL33R, TRIM27, NAE1, PRKAR1A, ERAP1,
SIAH2, EVI5, CA12, CBLB, FGL2, P2RY2, FRK, DAD1, DCLK1, FBXO5, WWP2, PRDM9, PRMT2, RSAD2, NEFL, FPR1, HAGH, KDM4D, CLTCL1, ZC3H13, DES, VSIG4, SNRPD3, ZFPM1, TBPL2
